# inorganic triphosphate phosphatase activity

Organism: Arabidopsis thaliana
Source: Gene Ontology annotations
Aspect: molecular function
Evidence codes: IBA biological aspect of ancestor; IDA direct assay; IEA electronic annotation

Catalysis of the reaction: H2O + inorganic triphosphate = diphosphate + phosphate.

Genes annotated directly (1):
- AT2G11890 (adenylate cyclase): enables, IDA PMID:24004165; IEA; IBA

Identifier: GO:0050355
Synonyms: tripolyphosphatase activity
Parent terms: is a pyrophosphatase activity
